Organism: Homo sapiens
Source: Harmonizome dataset DISEASES Text-mining Gene-Disease Association Evidence Scores
Set type: disease
Association: gene-disease associations from automated text-mining of biomedical literature
Measurement: association by text-mining

Genes (27):
TH, STRN, NUP62, CALB1, RAB3A, TAC1, REXO1L1P, PCLAF, MAP1B, CAPN2, CSF2RA, SMUG1, MAP2, FOSB, GYPE, CYLD, DDC, PENK, TPH1, GRIN2B, CRYAB, VIM, PTER, ATXN3, PTPRC,
DRD2, GDNF

Gene set: striatonigral degeneration
OMIM mapping confirmed by DO. [LS]. (Human Disease Ontology, DOID_4751)
